hsa-miR-1292
Homo sapiens, Harmonizome dataset TargetScan Predicted Nonconserved microRNA Targets

microRNA 1292. microRNAs (miRNAs) are short (20-24 nt) non-coding RNAs that are involved in post-transcriptional regulation of gene expression in multicellular organisms by affecting both the stability and translation of mRNAs. miRNAs are transcribed by RNA polymerase II as part of capped and polyadenylated primary transcripts (pri-miRNAs) that can be either protein-coding or non-coding. The primary transcript is cleaved by the Drosha ribonuclease III enzyme to produce an approximately 70-nt stem-loop precursor miRNA (pre-miRNA), which is further cleaved by the cytoplasmic Dicer ribonuclease to generate the mature miRNA and antisense miRNA star (miRNA*) products. The mature miRNA is incorporated into a RNA-induced silencing complex (RISC), which recognizes target mRNAs through imperfect base pairing with the miRNA and most commonly results in translational inhibition or destabilization of the target mRNA. The RefSeq represents the predicted microRNA stem-loop. [provided by RefSeq, Sep 2009] (NCBI Entrez Gene Database, 100302138)

Link: http://www.targetscan.org/cgi-bin/targetscan/vert_70/targetscan.cgi?mirg=hsa-miR-1292
Set type: microRNA
Association: target gene-microRNA associations predicted using nonconserved miRNA seed sequences
Measurement: association by computational motif search

Genes (320):
ZNF23, TMT1B, DEK, TSLP, SOX1, VASP, SRSF6, HNRNPDL, KHDC4, BHLHE41, ZNF365, MICAL1, IRF1, ANKRD13A, SERTAD2, APBB1IP, ADAMTS18, PRDM15, EFHD1, UCMA, PCSK2, BMP4, LRRC69, TUBGCP4, MANEAL,
GDI1, GAD2, STK32C, SPG7, SYNE3, BTBD19, AP5S1, RPS6KA5, SHISA7, KLF1, NHLRC2, ZNF611, EHD2, ITPKA, ZHX3, SIRAL2, ADIRF, SWI5, SFXN4, BAD, CEP104, PYGO2, TENT5B, APPL2, SLX9,
CEP41, CAPN5, ZDHHC22, DAB2, DST, RSU1, SHROOM2, LARP6, TUSC1, IGHMBP2, LYRM9, MAU2, GNG7, PADI2, SP5, FBLN2, PINK1, PISD, SDK1, PTGS2, TRIB2, MAFA, CNDP2, RTN2, NDST1,
IQSEC1, CPEB3, ATCAY, CRY2, HSPA1B, MAP3K14, SCN4A, SMAP2, MTTP, LDB3, RBBP8NL, ADCY5, FAF2, RXRA, DMAC2, TIAM1, LNX2, ANTXR1, SLC41A1, CBX7, LINC02694, ARPIN, C9orf72, MBOAT7, CD151,
HOXD3, SYVN1, CD2BP2, ITSN1, TP73, RCSD1, UHRF1, MRPL52, KDM4D, FBXW8, ZBED1, MTCL2, MBOAT1, KL, SEPTIN9, GLIS1, HOXB3, IRAK3, F8A1, TCHP, FKBP7, BEND3, CLMN, LILRB2, S100A7A,
SLC15A3, CAB39L, ERGIC1, OTP, UBASH3B, F2, MPPED1, PILRB, STPG4, CPNE5, RNF111, ADORA1, CHRNA9, ALAD, ENAM, ANGEL1, HAND2, GOLGA3, ERCC6L, GSTO2, CHST15, SRRM4, CAMK2N1, STX16, STX7,
OAS2, SORCS2, CFAP206, NRCAM, CLPB, SCML2, FOXE1, ITSN2, MRPL44, PATL1, B3GNT2, HACD2, SYNCRIP, ACSL5, KIF26A, ZP4, IL36G, LCE1E, ZNF91, LDHAL6B, SLC30A8, FAM86B1, SYNGAP1, SFT2D3, CAMK4,
FGF20, RPS8, RAD18, MARCKSL1, SGSM3, MMUT, TBX1, VTI1A, IP6K1, BTBD2, NCAM1, DNAJB4, TRRAP, UBIAD1, DRG1, H2AJ, RAB43, HMGCL, PXN, WDR89, CNGB3, CAMK2B, ZNF808, GPR180, PANK1,
PMM1, ISY1-RAB43, DPP4, EPHB4, DLG5, KCNAB2, PRR20E, PDE6A, RPL22L1, PRR20A, PRR20D, PRR20C, ZMYND11, PRR20B, C11orf87, PPFIA4, ANKRD44, C6orf136, AFAP1, TGIF1, RESF1, NOXRED1, TACR2, SPINK9, ARPC2,
SYN3, CADM1, SMARCA1, WFDC1, CHMP4A, RNPEP, COPS4, ARMC7, TSPAN6, RAD51B, PTPRC, SAMD10, SLC36A1, TMEM134, FAM86C1P, MUC17, PIGM, FAM167B, TMEM176A, NRGN, TRPM2, SLC25A40, NECTIN4, SLC39A8, OGFOD3,
PLEKHG4B, PTGER3, CD164L2, BMERB1, LPO, PDGFRA, ZNF695, RRP1B, TBX2, CLCC1, CIAO2B, NYNRIN, SRPK2, LRG1, RCN2, CDRT4, RAB3D, RRH, FEM1C, TMEM52B, CYFIP1, TVP23C-CDRT4, GTF3C3, FBRSL1, CPXM2,
CDC23, NCK2, RPL22, INTS10, RBBP7, FOXF2, ZNF417, DHX40, CDCA2, DDX54, RNF207, CCSER1, CELF6, THAP9, DEFB132, NUMB, PKDREJ, ADAR, RASAL2, EPN1, VEZF1, FCGR3A, WNT2B, FFAR3, HSD17B14,
ADAMTSL4, JKAMP, C5orf15, TSSK6, INSR, CMPK2, TPO, ESYT3, PKHD1, CTC1, SLAMF8, MAFB, RELN, PKP2, ASB4, SLC12A6, MRPS14, CTU1, ELOVL4, TICRR
